Organism: Danio rerio
Source: FishEnrichr library Phenotype GeneRIF Predicted zscore
Set type: genes predicted for the term from their co-expression with genes already linked to it

Genes (75):
- ahi1 (Abelson helper integration site 1)
- aldh1a2 (aldehyde dehydrogenase 1 family, member A2)
- aplnra (apelin receptor a)
- arl6 (ARF like GTPase 6)
- aspm (assembly factor for spindle microtubules)
- bbs7 (Bardet-Biedl syndrome 7)
- camk1gb (calcium/calmodulin dependent protein kinase IGb)
- casp2 (caspase 2, apoptosis-related cysteine peptidase)
- cc2d2a (coiled-coil and C2 domain containing 2A)
- cdc14aa (cell division cycle 14Aa)
- cdkl1 (cyclin dependent kinase like 1 (CDC2 related kinase))
- cep290 (centrosomal protein 290)
- cep72 (centrosomal protein 72)
- cetn4 (centrin 4)
- cfap298 (cilia and flagella associated protein 298)
- cfap53 (cilia and flagella associated protein 53)
- cftr (CF transmembrane conductance regulator)
- chrna6 (cholinergic receptor, nicotinic, alpha 6)
- clrn1 (clarin 1)
- crb1 (crumbs cell polarity complex component 1)
- daw1 (dynein assembly factor with WD repeats 1)
- dmrt1 (doublesex and mab-3 related transcription factor 1)
- dnaaf11 (dynein axonemal assembly factor 11)
- dnaaf4 (dynein axonemal assembly factor 4)
- drc4 (dynein regulatory complex subunit 4)
- dzip1l (DAZ interacting zinc finger protein 1 like)
- elavl2 (ELAV like RNA binding protein 2)
- elovl4b (ELOVL fatty acid elongase 4b)
- foxj1a (forkhead box J1a)
- gatd3l (glutamine amidotransferase class 1 domain containing 3, like)
- gja10b (gap junction protein alpha 10 b)
- gnb1a (G protein subunit beta 1a)
- gnb5b (G protein subunit beta 5b)
- grifin (galectin-related inter-fiber protein)
- gsdf (gonadal somatic cell derived factor)
- guca1ab.1 (guanylate cyclase activator 1Ab.1)
- guca1c (guanylate cyclase activator 1C)
- hs3st3l (heparan sulfate (glucosamine) 3-O-sulfotransferase 3-like)
- ift56 (intraflagellar transport 56)
- ift88 (intraflagellar transport 88 homolog)
- inaa (internexin neuronal intermediate filament protein, alpha a)
- inab (internexin neuronal intermediate filament protein, alpha b)
- irag2 (inositol 1,4,5-triphosphate receptor associated 2)
- itgb8 (integrin subunit beta 8)
- lrp2a (low density lipoprotein receptor-related protein 2a)
- map9 (microtubule-associated protein 9)
- ndrg1b (N-myc downstream regulated 1b)
- nme2a (NME/NM23 nucleoside diphosphate kinase 2a)
- nptx2a (neuronal pentraxin 2a)
- nrl (neural retina leucine zipper)
- nusap1 (nucleolar and spindle associated protein 1)
- opn1lw1 (opsin 1 (cone pigments), long-wave-sensitive, 1)
- opn1lw2 (opsin 1 (cone pigments), long-wave-sensitive, 2)
- opn1sw2 (opsin 1 (cone pigments), short-wave-sensitive 2)
- opn4.1 (opsin 4.1)
- pax6b (paired box 6b)
- pgr (progesterone receptor)
- piwil1 (piwi-like RNA-mediated gene silencing 1)
- prnpa (prion protein a (Kanno blood group))
- prok2 (prokineticin 2)
- racgap1 (Rac GTPase activating protein 1)
- rbp3 (retinol binding protein 3)
- rhol (rhodopsin, like)
- rnf213a (ring finger protein 213a)
- ruvbl2 (RuvB-like AAA ATPase 2)
- sema6d (semaphorin 6D)
- six3b (SIX homeobox 3b)
- six7 (SIX homeobox 7)
- slc17a7a (solute carrier family 17 member 7a)
- slc2a10 (solute carrier family 2 member 10)
- stk36 (serine/threonine kinase 36 (fused homolog, Drosophila))
- sycp1 (synaptonemal complex protein 1)
- tmem67 (transmembrane protein 67)
- ttll3 (tubulin tyrosine ligase-like family, member 3)
- unc119a1 (unc-119 lipid binding chaperone a1)

Set: eye photoreceptor cell development
